Gene set: GTEx Colon 20-29 vs 50-59
Species: Homo sapiens
Database: Enrichr library GTEx Aging Signatures 2021
Set type: genes differentially expressed between older and younger samples
Resource: https://gtexportal.org/

Up-regulated or higher (250):
AADACL2 AADACL4 ABCB5 ACSBG2 ADAMTS16 ADGRF5P1 ADRA1D ADRB3 AGBL1 ALAS2 ALX1 ANGPTL5 ANGPTL7 AP2B1P1 AQP7P2 ASPN B3GNTL1P1 BBOX1 BIRC7 BNIP3P30 BRCC3P1 BSN-DT C10orf90 C16orf89 C1QL4
CACNA2D3-AS1 CCL16 CCN5 CD70 CDC20P1 CDH18 CDHR3 CDKL4 CDKN2A CELA3A CFAP57 CFAP96 CGB7 CHST4 CLEC4F CNGA3 COL20A1 COL8A1 COMP COX8C CPB2-AS1 CRHR1 CSP2 CST5 CT45A11P
CT66 CTNNA3 CYP21A1P CYP4F60P DCT DES DMRT3 DPT DPY19L3-DT DUXAP8 EDA2R EEF1DP4 EMX2OS EYA4 FABP7 FAM138B FAM163B FAM180A FAM180B FAM187B FBXO38-DT FMO2 FMO3 FOXD1 FOXO6-AS1
GABRA5 GAGE10 GAS2L1P2 GFRA3 GLB1L3 GPM6A-AS1 GREM1 GREM1-AS1 GRIA1 GSC GXYLT1P5 H19 H2BC26 HBA1 HBA2 HBB HBD HBG2 HBM HMGA2-AS1 HOTAIR HOXC10 HOXC11 HOXC6 HOXC8
HRAT17 HSPB6 IFITM4P IGFN1 INSYN2B IRX2 IRX6 ISM1 ITGBL1 KCNIP1-OT1 KCNQ1OT1 KCTD21-AS1 KERA KRT17 LHFPL1 LINC00313 LINC00398 LINC00519 LINC01028 LINC01198 LINC01239 LINC01354 LINC01586 LINC01697 LINC01894
LINC01933 LINC02078 LINC02454 LINC02714 LINC02829 LINC02872 LINC02898 LNCTAM34A LOC100131939 LOC100379224 LOC100420864 LOC100506474 LOC101927392 LOC101928932 LOC101929130 LOC101929460 LOC284798 LOC389895 LOC392787 LRRC3B LRRC52 MAS1L MEOX2 MMP17 MRGPRE
MS4A14 MTATP6P26 MTHFD2P1 MTUS2 NHLH2 NOX4 NPC1L1 NUTF2P6 NXF3 OR13J1 OR52B6 P2RX2 P3H2-AS1 PAPOLB PARP4P1 PART1 PAX9 PCP4 PENK PI16 PLGLB1 PNLIPRP3 PPEF2 PPIAP39 PPIAP90
PPP1R3G PRND PRSS2 PRSS42P PTCHD4 PURPL RAB6C-AS1 RBMXL3 RGS8 RHAG RIPPLY2 RN7SL239P RN7SL868P RNF113B ROR1-AS1 RORB RPL13AP12 RPL17P50 RPL18AP2 RPL19P6 RPL23AP87 RPL29P1 RPL7L1P9 RPL9P14 RPS16P4
RPS17P1 RPS3AP38 RPSAP36 RTL3 SAP30-DT SBK2 SEC24AP1 SERPINI2 SERTM2 SFRP2 SFRP4 SHISA3 SHOX2 SLC22A16 SLC35G5 SLC4A1 SLC5A7 SLC6A14P1 SLCO1B3 SLN SMCO2 SNORD14E SNX31 SOX1 SOX1-OT
SPACDR SPEF1 ST6GALNAC4P1 SUMO4 SUPT20HL1 SUPT20HL2 SYNPR TAFA4 TBC1D3D TCP10L THBS4 TMEM123-DT TPH2 TPPP3 UBE2D3P3 UNC5B-AS1 VN1R85P VSTM2B XKR4 ZBED8 ZIC1 ZNF610 ZNF676 ZNF99 ZNNT1

Down-regulated or lower (250):
A1CF, ABCC13, ADGB, ADGRG7, ADIPOQ, ADTRP, AGR2, AGR3, AKR1B10, AMN, ANKRD22, ANKS4B, AOC1, AP1M2, ARL14, ATOH1, ATP10B, ATP2C2, B3GNT3, B3GNT6, B4GALNT2, BCL2L14, BCL2L15, BEST2, BICDL2,
BTNL3, C1orf210, C3orf85, C9orf152, CA1, CA7, CAPN13, CASP5, CBLC, CCL15, CCL20, CD177, CD24, CDH1, CDH17, CDHR2, CDHR5, CDX1, CDX2, CEACAM5, CEACAM6, CEACAM7, CES3, CFTR, CHP2,
CKMT1B, CLCA1, CLCA4, CLDN3, CLDN8, CLRN3, COL17A1, COXFA4L3, CR2, CTSE, CWH43, CXCL13, CYP2B6, CYP2C18, CYP2C19, CYP4F2, DDC, DLGAP5, DMBT1, E2F2, EFNA2, EHF, ENTPD8, EPCAM, ERN2,
ESRP1, ESRP2, F2RL1, FABP1, FABP2, FAM3D, FCGBP, FCRL1, FER1L6, FFAR4, FGFBP1, FOXA1, FOXA2, FUT6, GALNT5, GBA3, GCG, GCNT3, GDPD2, GGT6, GJB1, GLOD5, GPA33, GPR15LG, GPX2,
GRHL2, GSTA1, GSTM1, GUCY2C, HEPACAM2, HES2, HGD, HHLA2, HMGCS2, HNF1A-AS1, HNF1B, HNF4G, HOXB-AS4, HPDL, HSD11B2, IHH, IL1R2, ILDR1, ISX, ITLN1, ITPRID1, IYD, KDF1, KIF12, KRT19,
KRT20, LAD1, LCN2, LEFTY1, LGALS2, LGALS4, LGALS9B, LINC00261, LINC00543, LINC01215, LINC02023, LINC02441, LINC02535, LINC02894, LIPH, LRIT2, LRRC19, LRRC26, LRRC31, LYPD8, MAL2, MEP1A, MOGAT2, MOGAT3, MS4A12,
MUC13, MUC17, MUC2, MUC4, MUC5B, MYBL2, MYO1A, NAT2, NEU4, NHERF4, NOX1, NR1H4, NR1I2, NXPE1, NXPE4, OLFM4, OTOP2, OVOL2, PADI2, PAX5, PCSK9, PDZK1IP1, PIGR, PLA2G4F, PLEK2,
PLEKHG6, PLS1, POF1B, PPP1R14D, PRRT1B, PRSS8, PYY, RAB19, RAB25, RETNLB, RNF186, RPL10L, RXFP4, SACK1B, SACK1E, SACK1F, SATB2-AS1, SCGB2A1, SELE, SERPINA6, SHH, SI, SLC13A2, SLC17A4, SLC26A3,
SLC27A2, SLC30A10, SLC39A5, SLC44A4, SLC5A1, SLC6A19, SLC9A2, SMIM24, SMIM32, SMIM33, SOWAHB, SPDEF, SPIB, SPINK1, ST14, SULT1B1, SVOPL, TCL1A, TERT, TFCP2L1, TINAG, TJP3, TMC5, TMEM125, TMEM171,
TMEM238L, TMEM45B, TMEM72, TMEM82, TMIGD1, TMPRSS2, TMPRSS4, TMT1B, TREML2, TRIM15, TRIM40, TSPAN1, TSPAN8, TTC6, TUBAL3, UGT1A1, UGT1A10, UGT1A8, UGT2A3, UGT2B15, UGT2B7, URAD, VIL1, XDH, ZG16
